# regulation of pH

Organism: Homo sapiens
Source: miEAA, miRPathDB GO Biological process mature

microRNAs (12):
hsa-miR-130a-3p hsa-miR-130b-3p hsa-miR-196b-5p hsa-miR-301a-3p hsa-miR-301b-3p hsa-miR-33b-5p hsa-miR-3666 hsa-miR-4295 hsa-miR-451a hsa-miR-454-3p hsa-miR-494-3p hsa-miR-585-3p
